Organism: Danio rerio
Source: Gene Ontology annotations
Aspect: cellular component
Evidence codes: IBA biological aspect of ancestor

Genes annotated directly (2):
- trim46b (tripartite motif containing 46b): is active in, IBA
- trim46a (tripartite motif containing 46a): is active in, IBA

Further genes annotated to more specific terms (6):
kcna1a, kcna1b, kcna2a, kcnab2b, ncmap, sirt2

GO term: main axon
The main axonal trunk, as opposed to the collaterals; i.e., excluding collaterals, terminal, spines, or dendrites.
Identifier: GO:0044304
Synonyms: axon trunk
Parent terms: is a cellular anatomical structure; part of axon
Child terms with annotated genes: paranode region of axon (4); juxtaparanode region of axon (5)
